PMC7373278-pone.0236187.s013.xlsx-MDA231genes Overexpressed In AR-Gene ID AR
Homo sapiens, Enrichr library Rummagene transcription factors

Study: PMC7373278
Set type: gene sets mined from supplementary tables of open-access papers
Resource: https://rummagene.com/

Genes (461):
ABCB6, ABLIM2, ACHE, ACOX2, ACSS1, ADAMTS9, ADCK1, ADGRF4, AGR2, AHNAK2, AKAP14, AKR1B10, AKR1B15, AKR1C1, AKR1C2, AKR1C3, AKR1C4, ALDH3A1, ALDH3A2, ALDOC, ALOX5AP, AMDHD1, AMPD3, ANGPT1, ANKRD53,
ANO1, ANXA9, APOA1, APOBEC3B, APOBEC3D, APOBEC3F, APOBEC3G, APOBEC3H, APOL1, APOL2, APOL3, APOL4, AQP3, ARC, ARHGEF37, ARRB1, ASB2, ASIC1, ATP6V0D2, B3GALT4, B3GNT7, B3GNT9, BDKRB2, BEND6, BFSP1,
BHLHE41, BIRC3, BMF, BUB1B-PAK6, C1QTNF1, C1QTNF6, C3, C3AR1, CA12, CACFD1, CALHM3, CARD6, CASTOR2, CASTOR3P, CCDC136, CCDC28B, CCDC69, CCL20, CCNG2, CCR1, CD34, CD69, CD82, CDC42BPG, CDC42EP5,
CDK5R2, CDKN1A, CDKN1C, CDS1, CEP19, CFAP206, CFP, CGN, CHMP3, CIITA, CITED1, CITED4, CKMT1A, CKMT1B, CLDN2, CMKLR1, COL15A1, COL17A1, COL6A1, COL6A3, COLEC12, CRACDL, CRIP2, CRTAM, CSF1,
CSF1R, CSF3, CTSW, CX3CL1, CXCL1, CXCL10, CXCL11, CXCL2, CXCL3, CYP1A1, CYP1B1, CYP27B1, CYTH4, DLX4, DNAAF19, DNAJC28, DPYSL2, DRAXIN, DUSP18, DYNC1I1, DYRK1B, EBI3, EDN2, EFNA1, EFNA2,
EGR2, EGR3, EHD3, EPHX1, ESPN, ETFBKMT, ETV1, F2RL3, FAM117A, FAM43A, FAXDC2, FBXO2, FCGBP, FCRLB, FFAR4, FMO5, FN1, FNDC4, FOXO4, FPR1, FRAT1, FZD1, GABARAPL1, GABARAPL3, GAL3ST4,
GALNT12, GAREM1, GBP1, GBP2, GBP3, GFAP, GFPT2, GGT1, GGT2P, GGT3P, GGTLC1, GGTLC2, GGTLC3, GNG2, GOLGA7B, GPC1, GPER1, GPNMB, GPR162, GPR55, GPR68, GPRC5C, GPRC5D, GREB1, GRIN2D,
GSN, H2BC5, H3-3A, H3-5, HCAR1, HES2, HID1, HLA-DMB, HMGCR, HMGCS1, HMOX1, HOXA13, HTR7, HTRA3, HVCN1, HYPK, ICAM1, ICAM4, ICOSLG, IDH1, IER3, IFI44L, IHH, IL1R1, IL1RN,
IL22RA1, IL4I1, IL6, IQGAP2, IRF2BPL, ITGA10, ITGA2, ITGB3, ITGB8, ITPR1, JUP, KCNN4, KIAA0513, KLHL24, KLRC2, KLRC4, KLRC4-KLRK1, KLRK1, KPNA7, KRT15, KRT16, KRT86, KRTAP2-1, KRTAP2-2, KRTAP2-3,
KRTAP2-4, LAPTM5, LBH, LDHD, LFNG, LGALS12, LGR5, LIMD2, LIPG, LIPH, LPAR5, LRRC75A, LTB, LTBP1, LTK, LURAP1L, LYRM9, MAN1A1, MAOB, MAP2K6, MAP3K8, MARCKSL1, MB, MDFI, MEF2C,
MINDY1, MLLT11, MMP9, MSMO1, MTSS1, MVK, MX1, MX2, MXD4, MYH15, NDST3, NEDD9, NES, NFE2, NFKBIA, NINJ2, NOL4L, NPTXR, NR1H3, NRCAM, NRG2, NUDT7, OAS2, OLFML2A, OPRL1,
ORAI3, OTUB2, P2RX6, P2RY6, PADI4, PAK6, PANX2, PAQR8, PARM1, PBXIP1, PCDHGA1, PCDHGA4, PCDHGC3, PCDHGC5, PCLO, PCSK9, PDGFRB, PDLIM4, PECAM1, PEDS1, PEDS1-UBE2V1, PGF, PI16, PIK3C2B, PIK3IP1,
PLA2G4C, PLAAT5, PLEKHA4, PLEKHB1, PLLP, PNRC1, PPFIBP2, PRICKLE2, PRSS1, PRSS2, PRSS3, PRSS3P2, PSD4, PTCD1, PTGES, PTGS2, PTK2B, PTPRE, RAB17, RAB31, RAB37, RAB3D, RAET1E, RAET1G, RAET1L,
RAP1GAP, RARRES2, RASSF4, RASSF5, RASSF9, RCAN2, RGS14, RHOV, RIGI, RIMBP3, RIMBP3B, RIMBP3C, RIPK4, RNASEL, RND1, RNF103-CHMP3, RNF128, RNF144A, RNF224, RRAD, RTN1, RTN2, S100A3, S1PR2, SACK1A,
SAMD9L, SBSN, SDC2, SECTM1, SELPLG, SERPINA1, SERPINA3, SERPINF2, SH3BP1, SH3TC1, SHISA4, SLC15A3, SLC16A13, SLC16A4, SLC22A4, SLC25A45, SLC27A3, SLC2A12, SLC2A14, SLC2A3, SLC2A6, SLC43A2, SLC44A3, SLC5A11, SLC6A9,
SLCO4A1, SLCO4C1, SLFN5, SMAD6, SMIM14, SNCG, SNN, SOCS1, SOX2, SOX4, SPINT1, SPON2, SQLE, SSPN, SSTR2, ST3GAL5, ST8SIA4, STEAP4, SULT1A1, SULT1A2, SULT1A3, SULT1A4, SUSD4, SYN1, SYNGR3,
SYT12, SYT2, TCEANC, TCN2, TCP11L2, TENT5C, TESK2, TFAP2C, TFF1, TFF2, TGFB1, TGFBR3, TIMP3, TIMP4, TJP3, TLR3, TLR5, TLR6, TM4SF19, TM7SF2, TMEM229B, TMPRSS2, TNC, TNF, TNFAIP3,
TNFRSF10A, TNFRSF10B, TNFRSF10C, TNFRSF10D, TNFRSF1B, TNFRSF9, TNFSF10, TNFSF13B, TNFSF15, TNFSF4, TNXA, TNXB, TP53INP1, TP63, TRAF1, TRANK1, TRIB2, TRIM21, TRIM29, TRIM54, TSC22D3, TYMP, UNC13A, VASN, VCAM1,
VIPR1, VPS9D1, VSTM2L, WNT10A, WNT9A, YPEL2, YPEL3, ZC3H12A, ZC3H12D, ZFHX2, ZNF467
